Relations of Homo sapiens SMIM29 in MSigDB transcription factor motif sets, through Pathway Commons

SMIM29 has its expression controlled by CEBPB; GTF3A; LEF1.